Organism: Homo sapiens
Source: miEAA, NPInter mature

microRNAs (1):
- hsa-miR-136-3p

microRNA set: CCDC34
